Organism: Mus musculus
Source: Gene Ontology annotations
Aspect: molecular function
Evidence codes: IBA biological aspect of ancestor; IEA electronic annotation; IPI physical interaction; ISO sequence orthology

Genes annotated directly (3):
- Ctf1 (cardiotrophin 1): enables, ISO
- Ctf2 (cardiotrophin 2): enables, IPI with Lifr (has input Lifr) PMID:15051883
- Lif: enables, IEA; IBA; ISO; ISO PMID:7957045

GO term: leukemia inhibitory factor receptor binding
Binding to an leukemia inhibitory factor receptor.
Identifier: GO:0005146
Parent terms: is a cytokine receptor binding
